neuronal signal transduction
Danio rerio, Gene Ontology annotations

The process in which an activated neuronal cell receptor conveys information down a signaling pathway, resulting in a change in the function or state of a cell. This process may be intracellular or intercellular.

Identifier: GO:0023041
Parent terms: is a signal transduction
Aspect: biological process
Evidence codes: IBA biological aspect of ancestor; IEA electronic annotation

Genes annotated directly (4):
- maco1a (macoilin 1a): involved in, IEA; IBA
- p2ry11 (purinergic receptor P2Y11): involved in, IEA
- si:dkey-12h9.6 (si:dkey-12h9.6): involved in, IEA; IBA
- maco1b (macoilin 1b): involved in, IEA; IBA
